NF-YC2 (AT1G56170)
Arabidopsis thaliana, AGRIS AtRegNet

Unconfirmed direct targets, activated, PMID 25265867 (1):
- VND7 (vascular related NAC-domain protein 7)
